stereocilium bundle
Homo sapiens, Gene Ontology annotations

A bundle of cross-linked stereocilia, arranged around a kinocilium on the apical surface of a sensory hair cell (e.g. a neuromast, auditory or vestibular hair cell). Stereocilium bundles act as mechanosensory organelles by responding to fluid motion or fluid pressure changes.

Identifier: GO:0032421
Synonyms: stereocilia bundle
Parent terms: is a cluster of actin-based cell projections
Child terms with annotated genes: stereocilia coupling link (9); stereocilium (64); kinocilium (11)
Aspect: cellular component
Evidence codes: IEA electronic annotation; ISS sequence or structural similarity

Genes annotated directly (4):
- CLRN2 (clarin 2): located in, ISS; IEA
- DOCK4 (dedicator of cytokinesis 4): located in, ISS PMID:16464467
- EPS8L2 (EPS8 signaling adaptor L2): located in, ISS; IEA
- USH2A (usherin): located in, ISS; IEA

Genes annotated directly: located in, IEA (6):
- IDO1 (indoleamine 2,3-dioxygenase 1)
- WHRN (whirlin)
- TRPA1 (transient receptor potential cation channel subfamily A member 1)
- EPS8 (EGFR pathway substrate 8, signaling adaptor)
- MYO15A (myosin XVA)
- LHFPL5 (LHFPL tetraspan subfamily member 5)

Further genes annotated to more specific terms (64):
- ADCY6 (adenylate cyclase 6)
- ADGRV1 (adhesion G protein-coupled receptor V1)
- ANKRD24 (ankyrin repeat domain 24)
- ANKS4B (ankyrin repeat and sterile alpha motif domain containing 4B)
- ATP8B1 (ATPase phospholipid transporting 8B1)
- BBS2 (Bardet-Biedl syndrome 2)
- CALB1 (calbindin 1)
- CALB2 (calbindin 2)
- CDC14A (cell division cycle 14A)
- CDH23 (cadherin related 23)
- CEACAM16 (CEA cell adhesion molecule 16, tectorial membrane component)
- CIB2 (calcium and integrin binding family member 2)
- CLIC5 (CLIC family member 5)
- CLRN1 (clarin 1)
- DCDC2 (doublecortin domain containing 2)
- DIAPH3 (diaphanous related formin 3)
- ELMOD3 (ELMO domain containing 3)
- ESPN (espin)
- ESPNL (espin like)
- FCHSD2 (FCH and double SH3 domains 2)
- FSCN2 (fascin actin-bundling protein 2, retinal)
- GRXCR1 (glutaredoxin and cysteine rich domain containing 1)
- GRXCR2 (glutaredoxin and cysteine rich domain containing 2)
- HOMER2 (homer scaffold protein 2)
- IFT20 (intraflagellar transport 20)
- KNCN (kinocilin)
- KPTN (kaptin, actin binding protein)
- LOXHD1 (lipoxygenase homology PLAT domains 1)
- MKKS (MKKS centrosomal shuttling protein)
- MORN4 (MORN repeat containing 4)
- MPP1 (MAGUK p55 scaffold protein 1)
- MYO1C (myosin IC)
- MYO3A (myosin IIIA)
- MYO3B (myosin IIIB)
- MYO7A (myosin VIIA)
- MYO7B (myosin VIIB)
- NHERF1 (NHERF family PDZ scaffold protein 1)
- OSBPL2 (oxysterol binding protein like 2)
- PAFAH1B1 (platelet activating factor acetylhydrolase 1b regulatory subunit 1)
- PCDH15 (protocadherin related 15)
- PDZD7 (PDZ domain containing 7)
- PIEZO1 (piezo type mechanosensitive ion channel component 1 (Er blood group))
- PIEZO2 (piezo type mechanosensitive ion channel component 2)
- PJVK (pejvakin)
- PKHD1L1 (PKHD1 like 1)
- PLS1 (plastin 1)
- PTPRQ (protein tyrosine phosphatase receptor type Q)
- RAC1 (Rac family small GTPase 1)
- RDX (radixin)
- RHOC (ras homolog family member C)
- RIPOR2 (RHO family interacting cell polarization regulator 2)
- RSPH9 (radial spoke head component 9)
- SLC4A7 (solute carrier family 4 member 7)
- STRC (stereocilin)
- STRCP1 (stereocilin pseudogene 1)
- STX4 (syntaxin 4)
- TMC1 (transmembrane channel like 1)
- TMC2 (transmembrane channel like 2)
- TPRN (taperin)
- TRIOBP (TRIO and F-actin binding protein)
- TSPEAR (thrombospondin type laminin G domain and EAR repeats)
- TWF2 (twinfilin actin binding protein 2)
- USH1C (USH1 protein network component harmonin)
- VEZT (vezatin, adherens junctions transmembrane protein)
